Organism: Mus musculus
Source: miEAA, GO Annotations indirect mature

microRNAs (40):
- mmu-let-7b-5p
- mmu-miR-1193-3p
- mmu-miR-132-3p
- mmu-miR-139-5p
- mmu-miR-149-5p
- mmu-miR-15a-5p
- mmu-miR-181a-5p
- mmu-miR-181b-5p
- mmu-miR-181c-5p
- mmu-miR-181d-5p
- mmu-miR-1843a-5p
- mmu-miR-1967
- mmu-miR-19b-3p
- mmu-miR-1a-3p
- mmu-miR-212-3p
- mmu-miR-24-3p
- mmu-miR-301b-3p
- mmu-miR-3082-5p
- mmu-miR-30e-5p
- mmu-miR-324-3p
- mmu-miR-329-3p
- mmu-miR-344d-3p
- mmu-miR-344e-3p
- mmu-miR-3470a
- mmu-miR-3569-3p
- mmu-miR-362-3p
- mmu-miR-384-3p
- mmu-miR-410-3p
- mmu-miR-421-3p
- mmu-miR-452-3p
- mmu-miR-499-3p
- mmu-miR-505-3p
- mmu-miR-5099
- mmu-miR-5135
- mmu-miR-664-3p
- mmu-miR-665-3p
- mmu-miR-683
- mmu-miR-692
- mmu-miR-709
- mmu-miR-717

microRNA set: autophagosome membrane docking (GO:0016240)
